Set: SNU119_OVARY
Species: Homo sapiens
Database: Harmonizome dataset CCLE Cell Line Proteomics
Description: High-Grade Serous Ovarian Cancer cell line (Cancer Cell Line Encyclopedia)
Link: https://depmap.org/portal/cell_line/SNU119_OVARY
Set type: cell line
Association: gene-cell line associations by differential expression of genes across cell lines
Measurement: protein expression by mass spectrometry

Genes (313):
HERPUD1, TRAPPC14, CCL15, ZSCAN18, SNRPE, MPI, SCAND1, GADD45GIP1, GBP2, NDOR1, N4BP2L2, SMCR8, ATE1, MAP4K4, LSM14B, SH3GLB2, WASHC3, NDUFB1, DUS3L, PDP2, SERPINA1, WDCP, STXBP4, EPB41L1, CIZ1,
CNST, SMS, IFIT5, PDE1C, ZNHIT3, GIT1, CCNL2, MED27, MITD1, XYLT2, CALM2, LARS1, UBASH3B, NFYC, RAD9A, TUBB1, TRANK1, VAMP3, CAPN1, SURF1, SCN11A, ZKSCAN4, COX19, TMEM168, CNPY4,
RFC1, PHLDB3, PIN4, SNRPG, ABCD3, RNF138, GSTA5, NAV1, EIF3D, ITGA2, MPG, SPRED1, HYI, TRA2B, ENPP1, CLTA, PCDHGC4, NFYB, ARL4C, LIN28B, CAB39L, ZNRF2, SMARCAL1, HNRNPD, NEDD4,
PPP1R13L, FAM174A, AKR1A1, AK4, SRP9, PPHLN1, CHTF8, MICA, ESAM, YME1L1, NUP37, KLC1, SLTM, RPS11, B4GALT5, HSP90B1, UACA, SQSTM1, LAMTOR3, MTCL1, THEMIS2, SMARCC2, DIPK1A, CHMP1B, SPRED2,
ITPRIP, CHD4, MB, GCAT, RBM39, GAS2L1, TAPBP, MPHOSPH8, NT5C2, CRAT, TRPM7, PALD1, FGFR1, NT5C3A, YBEY, LCP1, PTMA, TESC, CCDC117, STX4, MTDH, ANKRD10, SEMA3A, ARG2, SLC16A2,
MED8, ALDH3A1, UBE2L3, MYD88, TEAD4, LATS1, MAPDA, STS, TBL1XR1, PURB, KIFC1, THBD, TRIM3, TRIM65, WNK2, MOSPD2, FAS, SSH1, ATP5PB, FAHD2B, SERGEF, UBE2T, ENTPD6, POLE4, LRSAM1,
TRAPPC2, GET4, CSTB, TPM2, SPECC1L, SNTA1, SH3BGRL, TEX15, PSMD13, RANBP2, RPAP3, AIMP2, CDK1, COMMD3-BMI1, CSGALNACT2, ALMS1, GSK3B, GPX3, DYNC2H1, XAB2, PUS10, SMARCA2, PFDN5, ATP6V1G1, VIL1,
PARP1, TENT4A, KIAA1191, MOGS, VCAN, OGFRL1, DNAJB14, DNAJC14, ZBED3, CHERP, CAMK1, LRMDA, CSTA, ATG4B, EXOSC6, PSMD9, NOC2L, H1-2, SPEN, LTO1, BTBD1, CCDC97, PCDHB2, STX2, ZNF552,
ITIH4, P4HTM, QKI, DUSP11, SACS, SUPT20H, C12orf43, ARGLU1, R3HCC1, STARD13, SLC35B2, MRM3, DSTYK, TRIM47, SUMO1, UBE2L6, CD63, ARPC2, COG2, CRNKL1, KIAA0513, NRBP2, TRIM38, SETX, TLCD4,
CUL7, CNOT12, CRABP1, FBRSL1, TMEM184C, NOLC1, EHMT1, TSR2, PDCD6, MXRA8, AGR3, MYOF, WDR47, PCYOX1, INTS1, ANXA11, DCTN6, CENPP, CDC42, ARID1B, MAD2L1BP, TTC9C, MARCHF7, RPS6KC1, SLC9A1,
RUFY2, NUCLEOLIN, SPRYD4, UTP25, ETF1, GRB7, C5orf22, PDSS1, FAIM, SETD3, CD59, MRPS7, ZNF830, NANS, AMDHD2, ERCC4, ZMAT3, DIABLO, AKT1, PLAUR, JMJD7, HNRNPL, CEP120, PCBP4, CTBS,
CDC42EP1, PAIP2, HRAS, HTATIP2, BICDL2, BIN1, PYCR2, HSD17B8, CDC123, PRKRIP1, HSPA8, UBAP2L, CNNM3, SRPRB, TICAM2, ZNF277, NUCB1, LZIC, CMC4, RIPK2, KLF4, WDSUB1, ASPM, AFG2B, SLC30A6,
HLA-DRB1, CCNC, PSMB6, NXF1, MAPK1, ARHGEF2, PIAS3, GFPT2, CD274, GOSR2, EZR, R3HDM4, ZNF280C
